Organism: Homo sapiens
Source: Enrichr library Pfam InterPro Domains
Set type: genes whose proteins contain a domain or belong to a family
Resource: ftp://ftp.ebi.ac.uk/pub/databases/interpro/

Genes (46):
- DNAJA1 (DnaJ heat shock protein family (Hsp40) member A1)
- DNAJA2 (DnaJ heat shock protein family (Hsp40) member A2)
- DNAJA4 (DnaJ heat shock protein family (Hsp40) member A4)
- DNAJB1 (DnaJ heat shock protein family (Hsp40) member B1)
- DNAJB11 (DnaJ heat shock protein family (Hsp40) member B11)
- DNAJB12 (DnaJ heat shock protein family (Hsp40) member B12)
- DNAJB13 (DnaJ heat shock protein family (Hsp40) member B13)
- DNAJB14 (DnaJ heat shock protein family (Hsp40) member B14)
- DNAJB2 (DnaJ heat shock protein family (Hsp40) member B2)
- DNAJB4 (DnaJ heat shock protein family (Hsp40) member B4)
- DNAJB5 (DnaJ heat shock protein family (Hsp40) member B5)
- DNAJB6 (DnaJ heat shock protein family (Hsp40) member B6)
- DNAJB7 (DnaJ heat shock protein family (Hsp40) member B7)
- DNAJB8 (DnaJ heat shock protein family (Hsp40) member B8)
- DNAJB9 (DnaJ heat shock protein family (Hsp40) member B9)
- DNAJC1 (DnaJ heat shock protein family (Hsp40) member C1)
- DNAJC10 (DnaJ heat shock protein family (Hsp40) member C10)
- DNAJC11 (DnaJ heat shock protein family (Hsp40) member C11)
- DNAJC12 (DnaJ heat shock protein family (Hsp40) member C12)
- DNAJC14 (DnaJ heat shock protein family (Hsp40) member C14)
- DNAJC15 (DnaJ heat shock protein family (Hsp40) member C15)
- DNAJC16 (DnaJ heat shock protein family (Hsp40) member C16)
- DNAJC17 (DnaJ heat shock protein family (Hsp40) member C17)
- DNAJC18 (DnaJ heat shock protein family (Hsp40) member C18)
- DNAJC19 (DnaJ heat shock protein family (Hsp40) member C19)
- DNAJC2 (DnaJ heat shock protein family (Hsp40) member C2)
- DNAJC21 (DnaJ heat shock protein family (Hsp40) member C21)
- DNAJC22 (DnaJ heat shock protein family (Hsp40) member C22)
- DNAJC24 (DnaJ heat shock protein family (Hsp40) member C24)
- DNAJC27 (DnaJ heat shock protein family (Hsp40) member C27)
- DNAJC28 (DnaJ heat shock protein family (Hsp40) member C28)
- DNAJC3 (DnaJ heat shock protein family (Hsp40) member C3)
- DNAJC30 (DnaJ heat shock protein family (Hsp40) member C30)
- DNAJC4 (DnaJ heat shock protein family (Hsp40) member C4)
- DNAJC5 (DnaJ heat shock protein family (Hsp40) member C5)
- DNAJC5B (DnaJ heat shock protein family (Hsp40) member C5 beta)
- DNAJC5G (DnaJ heat shock protein family (Hsp40) member C5 gamma)
- DNAJC6 (DnaJ heat shock protein family (Hsp40) member C6)
- DNAJC7 (DnaJ heat shock protein family (Hsp40) member C7)
- DNAJC8 (DnaJ heat shock protein family (Hsp40) member C8)
- DNAJC9 (DnaJ heat shock protein family (Hsp40) member C9)
- GAK (cyclin G associated kinase)
- HSCB (HscB mitochondrial iron-sulfur cluster cochaperone)
- IPR001623
- LOC552891
- SEC63 (SEC63 protein translocation regulator)

Gene list: DnaJ N
